Organism: Bos taurus
Source: Gene Ontology annotations
Aspect: molecular function
Evidence codes: IEA electronic annotation

Genes annotated directly (1):
- IL13RA1: enables, IEA

GO term: interleukin-13 receptor activity
Combining with interleukin-13 and transmitting the signal from one side of the membrane to the other to initiate a change in cell activity.
Identifier: GO:0016515
Synonyms: IL-13 receptor activity; IL-13R
Parent terms: is a cytokine receptor activity
